cellular response to transforming growth factor beta stimulus
Sus scrofa, Gene Ontology annotations

Any process that results in a change in state or activity of a cell (in terms of movement, secretion, enzyme production, gene expression, etc.) as a result of a transforming growth factor beta stimulus.

Identifier: GO:0071560
Synonyms: cellular response to TGF-beta stimulus; cellular response to TGFbeta stimulus
Parent terms: is a cellular response to growth factor stimulus; is a response to transforming growth factor beta
Child terms with annotated genes: transforming growth factor beta receptor signaling pathway (46)
Aspect: biological process
Evidence codes: IEA electronic annotation; IGI genetic interaction; ISS sequence or structural similarity

Genes annotated directly (4):
- TGFB1 (transforming growth factor beta 1): involved in, ISS; IEA
- ROCK2 (Rho associated coiled-coil containing protein kinase 2): involved in, IGI with UniProtKB:I3LFH3 (occurs in aortic valve) PMID:26634652
- MEF2C (myocyte enhancer factor 2C): involved in, ISS
- SOX9 (SRY-box transcription factor 9): involved in, IEA; ISS

Genes annotated directly: involved in, IEA (20):
- COL4A2 (collagen type IV alpha 2 chain)
- CRKL (CRK like proto-oncogene, adaptor protein)
- DLX1 (distal-less homeobox 1)
- HYAL2 (hyaluronidase 2)
- MAP3K7 (mitogen-activated protein kinase kinase kinase 7)
- NFKBIZ (NFKB inhibitor zeta)
- NR3C1 (nuclear receptor subfamily 3 group C member 1)
- PDCD5 (programmed cell death 5)
- PDE3A (phosphodiesterase 3A)
- SFRP1 (secreted frizzled related protein 1)
- SMAD4 (SMAD family member 4)
- SOX5 (SRY-box transcription factor 5)
- SOX6 (SRY-box transcription factor 6)
- TGFBR1 (transforming growth factor beta receptor 1)
- WNT10A (Wnt family member 10A)
- WNT2 (Wnt family member 2)
- WNT5A (Wnt family member 5A)
- WNT7A (Wnt family member 7A)
- WWOX (WW domain containing oxidoreductase)
- XCL1 (chemokine (C motif) ligand 1)

Further genes annotated to more specific terms (43):
- CITED1 (Cbp/p300 interacting transactivator with Glu/Asp rich carboxy-terminal domain 1)
- LOC100152566 (N-acetyllactosaminide beta-1,6-N-acetylglucosaminyl-transferase)
- MSTN (myostatin)
- ZFYVE9 (zinc finger FYVE-type containing 9)
- GDF11 (growth differentiation factor 11)
- ACVR1 (activin A receptor type 1)
- LTBP3 (latent transforming growth factor beta binding protein 3)
- SMAD2 (SMAD family member 2)
- WFIKKN2 (WAP, follistatin/kazal, immunoglobulin, kunitz and netrin domain containing 2)
- USP15 (ubiquitin specific peptidase 15)
- FSHB (follicle stimulating hormone subunit beta)
- SMAD9 (SMAD family member 9)
- CCN3 (cellular communication network factor 3)
- TGFB3 (transforming growth factor beta 3)
- ARRB2 (arrestin beta 2)
- USP9X (ubiquitin specific peptidase 9 X-linked)
- APPL2 (adaptor protein, phosphotyrosine interacting with PH domain and leucine zipper 2)
- SMAD3 (SMAD family member 3)
- SRC (SRC proto-oncogene, non-receptor tyrosine kinase)
- A0A287BBU6
- DAB2 (DAB adaptor protein 2)
- ZYX (zyxin)
- TGFBR3L (transforming growth factor beta receptor 3 like)
- FERMT2 (FERM domain containing kindlin 2)
- ACVRL1 (activin A receptor like type 1)
- TGFB2 (transforming growth factor beta 2)
- RGCC (regulator of cell cycle)
- TGFBR2 (transforming growth factor beta receptor 2)
- TGFBR3 (transforming growth factor beta receptor 3)
- LOC100520248 (EP300-interacting inhibitor of differentiation 2)
- LRRC32 (leucine rich repeat containing 32)
- FOXH1 (forkhead box H1)
- CITED2 (Cbp/p300 interacting transactivator with Glu/Asp rich carboxy-terminal domain 2)
- ENG (endoglin)
- DUSP22 (dual specificity phosphatase 22)
- SMAD5 (SMAD family member 5)
- JUN (Jun proto-oncogene, AP-1 transcription factor subunit)
- ZMIZ1 (zinc finger MIZ-type containing 1)
- SMAD7 (SMAD family member 7)
- ITGB5 (integrin subunit beta 5)
- WFIKKN1 (WAP, follistatin/kazal, immunoglobulin, kunitz and netrin domain containing 1)
- NLK (nemo like kinase)
- ADAM9 (ADAM metallopeptidase domain 9)
